Organism: Homo sapiens
Source: ChEA3 tissue library, pancreas
Content: genes co-expressed with the factor in samples of this tissue

Co-expressed genes (300):
ZSCAN10, FAM197Y2, RP11-434C1.4, FAM90A13, DLGAP3, CPLX3, NPAP1P3, MID1IP1, PRAMEF1, EXTL1, PNMA8B, RP11-128B16.5, KRTAP5-7, ZNF747, C16orf82, FAM197Y6, NELL1, TMEM240, MAGED4, VPS51, KRTAP5-10, RP11-235E17.2, GPRC5C, TMEM125, RP11-310K10.1,
FAM197Y7, AC007967.2, GOLGA6L16P, OR7E43P, AC093166.3, OR7E106P, OR4N2, GAS2L1P1, ADAMTS7P1, NGF, TMA16P2, MEX3B, OR10AE3P, RP11-144G6.13, IL17C, VWC2, SCT, AC007322.1, RP11-483E23.4, MED28P8, DUX4L4, EMID1, RP1-290I10.2, SNRPCP6, ZNF687,
RBMY2FP, SEPTIN12, SAPCD2P2, TRH, C2CD4D, FITM1, MTND5P23, OR12D3, ZBTB42, TBPL2, RP11-363H12.1, FAM218BP, RP11-700P18.2, RP11-402L1.12, RBMX2P3, LRRC3B, PCDH8P1, ZNF672, RPLP1P13, CBX3P8, ZNF503, OR7E37P, RP11-809H16.3, NACAP5, RP11-132G19.3,
GPC2, RP4-575N6.2, RFESDP1, FAM197Y8, GPR61, LRRC41, RPL17P40, FRMD8P1, TRO, PGM5P4, RP5-1065J22.4, TPTE2P1, ARGFXP1, CIR1P3, RP11-492D6.3, SOX14, AC114783.1, YPEL5P2, FLYWCH1P1, OR4C1P, GALNT16, RP11-69M1.4, AC096649.1, XKR8, AP000889.2,
GPR37L1, OR7E111P, RP11-5O23.1, MS4A13, PMEL, RP11-609L23.2, CSKMT, RP1-144C9.2, PRMT8, CTD-2014N11.1, TSPY10, RP11-613G13.1, TSPY9, IGBP1P1, NRBF2P4, FGF4, GUCA2B, HSPE1P2, KLHL25, RPL13P, RP11-536C10.14, PPP1R2P10, CCDC60, MTATP6P13, SAA3P,
RP11-307N16.6, RPEL1, RPL12P6, RP11-227H15.7, RP11-97O12.3, RP11-15B17.2, RP11-112J1.1, RP11-160H12.3, GPHA2, HJV, RP11-234N17.1, RP11-1042B17.2, RP11-19P22.7, RP11-270L13.1, RP11-333A23.2, PTPRVP, TBXT, EIF4A1P3, RP11-429A20.2, USP9YP4, PGAM1P11, CTD-2651B20.4, PPP1R1AP1, RP11-366I13.3, RP5-1050K3.3,
TPTE, WFIKKN1, RP5-1136G2.1, OR7E46P, VRTN, RPL29P28, RP11-347H15.6, RP11-195C7.2, EVX2, COX5AP2, RAX, AC007389.2, FBXO2, LRRN2, RP11-578F21.3, RP11-401F2.2, SPMIP7, RP3-431A14.4, RP11-151H2.3, CCDC70, C1orf141, OSTCP5, CTD-2086L14.1, RP11-306I1.1, H3-5,
RP11-793K1.1, CTD-2028E8.1, GRPEL2P2, IGSF8, AC013267.1, VPS18, RP11-113K21.1, HIGD1AP8, RP11-108B14.4, BMP8A, AC009947.2, RP11-536C10.11, RP11-401E9.3, OR5BT1P, ISLR2, TMEM132E, RP11-254G11.1, RAB42P1, CCKBR, COX8C, RPS15AP40, SHF, AP000797.2, CXADRP2, GAL3ST3,
EFS, LRIT1, AADACL4, AC136612.1, NXT1P1, MIEF2, SLC22A24, RP11-730A19.7, TSPY23P, CTD-2182N23.1, SAMD13, PPP6R2P1, TPPP3, FAM181B, CDX2, PRB3, RPL13P6, VMO1, RPL11P5, SNX33P1, DRD5P2, RP11-277B15.1, YBX2P1, RP1-196A12.1, RP11-158I9.1,
RPL13AP, POLR3E, KCNK4, HIGD2B, RP11-520P18.1, POTEM, RPL21P116, SERBP1P4, PNLIPP1, ZNF764, CD276, RP1-303A1.1, RP11-347H15.5, JPH3, LA16C-60G3.6, DUTP5, REXO1L3P, EI24P1, GLRX5, RPS24P16, GOLGA2P8, ALG1L9P, AC118758.1, ATP4B, MYOD1,
FAM8A2P, TTTY25P, RPS2P52, RP11-234B24.5, SLC20A1P1, RP11-439A17.5, FHP1, ADAMTS7, FURIN, RP11-56P9.10, RPL17P49, PPIAL4C, RP11-428G5.1, ARL8A, HMGB3P1, RP11-51L5.1, TMEFF1, MTND5P27, IL26, OR52N3P, UBQLN4P2, FAM177B, C17orf107, KRTAP2-1, AC010141.6,
ANKRD33, CICP19, CCDC8, GS1-388B5.4, MRPS21P1, AP2A2, IGFALS, OR4D11, RPL17P45, ZNF710, RP11-820K3.2, GTF3AP6, CSPG4P4Y, AC133551.1, RPL23AP67, RP11-326E7.1, CTD-2410N18.1, RPL23AP25, RP11-67P15.1, KRT84, RPS2P1, TAS2R42, KNOP1P4, RP11-115M14.1, SACK1G

Transcription factor: ASCL5 (achaete-scute family bHLH transcription factor 5)
